methapyrilene
Homo sapiens, DrugCentral

Targets (14):
- ADRA2A (adrenoceptor alpha 2A): pKi 6.36; gpcr
- ADRA2B (adrenoceptor alpha 2B): pKi 5.82; gpcr
- CHRM1 (cholinergic receptor muscarinic 1): pKi 5.939; gpcr
- CHRM2 (cholinergic receptor muscarinic 2): pKi 6.228; gpcr
- CHRM5 (cholinergic receptor muscarinic 5): pKi 5.63; gpcr
- CYP2D6 (cytochrome P450 family 2 subfamily D member 6 (gene/pseudogene)): pIC50 5.56; enzyme
- HRH1 (histamine receptor H1): pKi 8.745; gpcr
- HTR2A (5-hydroxytryptamine receptor 2A): pKi 6.745; gpcr
- HTR2B (5-hydroxytryptamine receptor 2B): pKi 6.27; gpcr
- HTR2C (5-hydroxytryptamine receptor 2C): pKi 6.409; gpcr
- HTR6 (5-hydroxytryptamine receptor 6): pKi 5.843; gpcr
- SLC6A2 (solute carrier family 6 member 2): pKi 5.86; transporter
- SLC6A3 (solute carrier family 6 member 3): pKi 5.66; transporter
- SLC6A4 (solute carrier family 6 member 4): pKi 6.975; transporter
